Organism: Saccharomyces cerevisiae S288C
Source: Saccharomyces Genome Database phenotype annotations

Genes whose perturbation gives this phenotype (1):
- PNP1 (purine-nucleoside phosphorylase): null, classical genetics PMID:11466296

Phenotype: chemical compound excretion: increased (inosine)
Parent terms: is a chemical compound excretion: increased
